Set: PMC2883292__F2
Species: Homo sapiens
Database: Harmonizome dataset PFOCR Pathway Figure Associations 2024
Description: Signaling through the PI-3 Kinase-Akt pathway (Pathway Figure Optical Character Recognition, )
Study: PMC2883292
Link: https://pfocr.wikipathways.org/figures/PMC2883292__F2.html
Set type: pathway
Association: protein-pathway associations extracted from figures in published literature
Measurement: association by literature curation

Genes (9):
AKT1 AKT2 AKT3 BAD ILK IRS1 MTOR PDK1 SRC
